cellular response to lipoteichoic acid
Sus scrofa, Gene Ontology annotations

Any process that results in a change in state or activity of a cell (in terms of movement, secretion, enzyme production, gene expression, etc.) as a result of a lipoteichoic acid stimulus; lipoteichoic acid is a major component of the cell wall of gram-positive bacteria and typically consists of a chain of glycerol-phosphate repeating units linked to a glycolipid anchor.

Identifier: GO:0071223
Synonyms: cellular response to LTA
Parent terms: is a response to lipoteichoic acid; is a cellular response to molecule of bacterial origin; is a cellular response to oxygen-containing compound
Aspect: biological process
Evidence codes: IEA electronic annotation

Genes annotated directly (3):
- RELA (RELA proto-oncogene, NF-kB subunit): involved in, IEA
- MAPK14 (mitogen-activated protein kinase 14): involved in, IEA
- TREM2 (triggering receptor expressed on myeloid cells 2): involved in, IEA
